Gene set: pregnancy-related premature death
Species: Mus musculus (genes given as human orthologs)
Database: Harmonizome dataset MPO Gene-Phenotype Associations
Description: death occurring before the normal life span of an organism, occurring during pregnancy, parturition or lactation (Mammalian Phenotype Ontology, MP_0008028)
Link: http://www.informatics.jax.org/searches/Phat.cgi?id=MP:0008028
Set type: phenotype
Association: gene-phenotype associations from phenotyping studies of knockout mice
Measurement: association by various assays depending on phenotype

Genes (18):
- ADAM19 (ADAM metallopeptidase domain 19)
- ANTXR2 (ANTXR cell adhesion molecule 2)
- AP3B1 (adaptor related protein complex 3 subunit beta 1)
- B3GNT5 (UDP-GlcNAc:betaGal beta-1,3-N-acetylglucosaminyltransferase 5)
- CENPB (centromere protein B)
- DERL2 (derlin 2)
- F13A1 (coagulation factor XIII A chain)
- F3 (coagulation factor III, tissue factor)
- INHBB (inhibin subunit beta B)
- ITGB3 (integrin subunit beta 3)
- KALRN (kalirin RhoGEF kinase)
- KCNN3 (potassium calcium-activated channel subfamily N member 3)
- KPNA1 (karyopherin subunit alpha 1)
- NR1H2 (nuclear receptor subfamily 1 group H member 2)
- NRK (Nik related kinase)
- OXT (oxytocin/neurophysin I prepropeptide)
- PFDN5 (prefoldin subunit 5)
- PPP1R13L (protein phosphatase 1 regulatory subunit 13 like)
